# retinitis pigmentosa 96

Organism: Rattus norvegicus
Source: Rat Genome Database disease ontology annotations
Evidence codes: ISO sequence orthology

A retinitis pigmentosa characterized by difficulty with night vision and progressive visual field constriction beginning as early as the third decade of life, but most patients retain good visual acuity into the seventh decade that has material basis in heterozygous mutation in the SAG gene on chromosome 2q37.

Genes annotated directly (1):
- Sag (S-antigen visual arrestin): ISO from OMIM; ISO from ClinVar PMID:28492532

Identifier: DOID:0061104
Synonyms: autosomal dominant retinitis pigmentosa 96; RP96
Parent terms: is a autosomal dominant disease; is a retinitis pigmentosa
